PMC3806867-pone.0077232.s004.xlsx-VENNTURE Gene List UP-13
Homo sapiens, Enrichr library Rummagene signatures

Study: PMC3806867
Set type: gene sets mined from supplementary tables of open-access papers
Resource: https://rummagene.com/

Labelled up (107):
- ACSL5 (acyl-CoA synthetase long chain family member 5)
- AKR1B10 (aldo-keto reductase family 1 member B10)
- AKR1B15 (aldo-keto reductase family 1 member B15)
- AKR1C1 (aldo-keto reductase family 1 member C1)
- AKR1C2 (aldo-keto reductase family 1 member C2)
- AKR1C3 (aldo-keto reductase family 1 member C3)
- AKR1C4 (aldo-keto reductase family 1 member C4)
- ALOX5 (arachidonate 5-lipoxygenase)
- APOL1 (apolipoprotein L1)
- APOL2 (apolipoprotein L2)
- APOL3 (apolipoprotein L3)
- APOL4 (apolipoprotein L4)
- ATP6V1B1 (ATPase H+ transporting V1 subunit B1)
- B4GALT5 (beta-1,4-galactosyltransferase 5)
- BCAS1 (brain enriched myelin associated protein 1)
- BCL2L13 (BCL2 like 13)
- BPGM (bisphosphoglycerate mutase)
- BST2 (bone marrow stromal cell antigen 2)
- CCL22 (C-C motif chemokine ligand 22)
- CDKN1A (cyclin dependent kinase inhibitor 1A)
- CEBPA (CCAAT enhancer binding protein alpha)
- CMPK2 (cytidine/uridine monophosphate kinase 2)
- CTSL (cathepsin L)
- CTSV (cathepsin V)
- CYB5A (cytochrome b5 type A)
- CYP2J2 (cytochrome P450 family 2 subfamily J member 2)
- DAPK1 (death associated protein kinase 1)
- DHRS2 (dehydrogenase/reductase 2)
- DHRS9 (dehydrogenase/reductase 9)
- ELF3 (E74 like ETS transcription factor 3)
- FGD3 (FYVE, RhoGEF and PH domain containing 3)
- FOS (Fos proto-oncogene, AP-1 transcription factor subunit)
- FTH1 (ferritin heavy chain 1)
- FYB1 (FYN binding protein 1)
- FZD4 (frizzled class receptor 4)
- G6PD (glucose-6-phosphate dehydrogenase)
- GLB1 (galactosidase beta 1)
- GLRX (glutaredoxin)
- H1-0 (H1.0 linker histone)
- H2AC18 (H2A clustered histone 18)
- H2AC19 (H2A clustered histone 19)
- HFE (homeostatic iron regulator)
- HLA-DMA (major histocompatibility complex, class II, DM alpha)
- HSH2D (hematopoietic SH2 domain containing)
- HSPA2 (heat shock protein family A (Hsp70) member 2)
- HTATIP2 (HIV-1 Tat interactive protein 2)
- ID3 (inhibitor of DNA binding 3)
- IFI35 (interferon induced protein 35)
- IFNL1 (interferon lambda 1)
- IFNL2 (interferon lambda 2)
- IFNL3 (interferon lambda 3)
- IGFBP3 (insulin like growth factor binding protein 3)
- IL18R1 (interleukin 18 receptor 1)
- IL1RN (interleukin 1 receptor antagonist)
- ISG20 (interferon stimulated exonuclease gene 20)
- KCNF1 (potassium voltage-gated channel modifier subfamily F member 1)
- KLK7 (kallikrein related peptidase 7)
- LAP3 (leucine aminopeptidase 3)
- LCN2 (lipocalin 2)
- LGALS9 (galectin 9)
- LGALS9B (galectin 9B)
- LGALS9C (galectin 9C)
- LMO2 (LIM domain only 2)
- MANBA (mannosidase beta)
- MUC1 (mucin 1, cell surface associated)
- MUC20 (mucin 20, cell surface associated)
- MXD1 (MAX dimerization protein 1)
- MYD88 (MYD88 innate immune signal transduction adaptor)
- NEDD9 (neural precursor cell expressed, developmentally down-regulated 9)
- NQO1 (NAD(P)H quinone dehydrogenase 1)
- PARP10 (poly(ADP-ribose) polymerase family member 10)
- PARP12 (poly(ADP-ribose) polymerase family member 12)
- PDZK1 (PDZ domain containing 1)
- PDZK1P1 (PDZ domain containing 1 pseudogene 1)
- PLCG2 (phospholipase C gamma 2)
- PLSCR1 (phospholipid scramblase 1)
- PPT1 (palmitoyl-protein thioesterase 1)
- PRR15L (proline rich 15 like)
- PSCA (prostate stem cell antigen)
- PSMB10 (proteasome 20S subunit beta 10)
- PSME2 (proteasome activator subunit 2)
- RASGRP3 (RAS guanyl releasing protein 3)
- RBM47 (RNA binding motif protein 47)
- RIGI (RNA sensor RIG-I)
- RNASEL (ribonuclease L)
- RNF114 (ring finger protein 114)
- RTP4 (receptor transporter protein 4)
- S100A9 (S100 calcium binding protein A9)
- SAMD9L (sterile alpha motif domain containing 9 like)
- SHFL (shiftless antiviral inhibitor of ribosomal frameshifting)
- SLC11A2 (solute carrier family 11 member 2)
- SLC15A3 (solute carrier family 15 member 3)
- SMIM14 (small integral membrane protein 14)
- SMPDL3A (sphingomyelin phosphodiesterase acid like 3A)
- TESK2 (testis associated actin remodelling kinase 2)
- TJP3 (tight junction protein 3)
- TMEM140 (transmembrane protein 140)
- TNFSF10 (TNF superfamily member 10)
- TPD52L1 (TPD52 like 1)
- TRANK1 (tetratricopeptide repeat and ankyrin repeat containing 1)
- TSKU (tsukushi, small leucine rich proteoglycan)
- UBE2L6 (ubiquitin conjugating enzyme E2 L6)
- USP18 (ubiquitin specific peptidase 18)
- USP41P (ubiquitin specific peptidase 41, pseudogene)
- WARS1 (tryptophanyl-tRNA synthetase 1)
- ZNF750 (zinc finger protein 750)
- ZNFX1 (zinc finger NFX1-type containing 1)
